GO term: phospholipid homeostasis
Species: Candida albicans SC5314
Database: Gene Ontology annotations
Description: Any process involved in the maintenance of an internal steady state of phospholipid within an organism or cell.
Identifier: GO:0055091
Parent terms: is a lipid homeostasis
Aspect: biological process
Evidence codes: IBA biological aspect of ancestor; IEA electronic annotation; IMP mutant phenotype

Genes annotated directly (4):
- POP2 (CCR4-NOT core DEDD family RNase subunit): acts upstream of or within, IMP PMID:21299651
- CCR4 (CCR4-NOT core exoribonuclease subunit): acts upstream of or within, IMP PMID:21299651
- CAALFM_C105160CA (uncharacterized protein): acts upstream of or within, IEA
- CAALFM_C500330CA (uncharacterized protein): involved in, IBA
